MP_INCREASED_SUSCEPTIBILITY_TO_ORTHOMYXOVIRIDAE_INFECTION_INDUCED_MORBIDITY_MORTALITY
Mus musculus, MSigDB 2026.2.Mm, Mammalian Phenotype Ontology

increased likelihood that an organism will display the expected moribund state caused by an Orthomyxoviridae infection or from components of or toxins produced by a virus from this Family

Exact source: MP:0031046

Members (14):
- Ace2 (angiotensin converting enzyme 2)
- Bpifa1 (BPI fold containing family A, member 1)
- Hcfc2 (host cell factor C2)
- Ifitm3 (interferon induced transmembrane protein 3)
- Ifnar1 (interferon (alpha and beta) receptor 1)
- Il36g (interleukin 36G)
- Irf7 (interferon regulatory factor 7)
- Lst1 (leukocyte specific transcript 1)
- Ncr1 (natural cytotoxicity triggering receptor 1)
- Sertad3 (SERTA domain containing 3)
- Socs4 (suppressor of cytokine signaling 4)
- Trim35 (tripartite motif-containing 35)
- Ubl7 (ubiquitin-like 7 (bone marrow stromal cell-derived))
- Zup1 (zinc finger containing ubiquitin peptidase 1)
